response to oxygen levels (GO:0070482)
Mus musculus, miEAA, GO Annotations indirect mature

microRNAs (3):
mmu-miR-190a-5p, mmu-miR-425-5p, mmu-miR-9-5p
